GO term: alpha-catenin binding
Species: Sus scrofa
Database: Gene Ontology annotations
Description: Binding to catenin complex alpha subunit.
Identifier: GO:0045294
Parent terms: is a protein binding
Aspect: molecular function
Evidence codes: IBA biological aspect of ancestor; IEA electronic annotation

Genes annotated directly (3):
- CTNNB1 (catenin beta 1): enables, IBA; IEA
- JUP (junction plakoglobin): enables, IBA; IEA
- VCL (vinculin): enables, IBA; IEA

Genes annotated directly: enables, IEA (5):
PTPRT, PKP2, CDH2, NUMB, PKP3
